# calmodulin binding

Organism: Homo sapiens
Source: miEAA, miRPathDB GO Molecular function mature

microRNAs (6):
hsa-miR-133a-3p hsa-miR-133b hsa-miR-145-5p hsa-miR-185-5p hsa-miR-23a-3p hsa-miR-324-3p
